Organism: Homo sapiens
Source: Harmonizome dataset GeneRIF Biological Term Annotations
Set type: biological term
Association: gene-biological term associations from literature-supported statements describing functions of genes
Measurement: association by literature curation

Genes (7):
C9, MAPK8, C8B, C5, MAPK9, C6, C7

Gene list: jnkbiddependent
